# impaired hearing

Organism: Mus musculus (genes given as human orthologs)
Source: Harmonizome dataset MPO Gene-Phenotype Associations
Set type: phenotype
Association: gene-phenotype associations from phenotyping studies of knockout mice
Measurement: association by various assays depending on phenotype

reduced ability to perceive auditory stimuli (Mammalian Phenotype Ontology, MP_0006325)

Genes (156):
SCARB2, USH1G, FAM107B, ESPN, BARHL1, TSHR, S1PR2, SLC12A7, FIGN, GFI1, CDKN1B, ISL1, PDZD7, CTNNB1, SLC4A11, MYO6, DNAJC5, SRRM4, EMX2, NOTCH3, TRIOBP, SLC19A2, THRB, OTOG, CHD7,
ADGRV1, MYO7A, OCM, COL4A3, GRID1, ABHD12, ATP2B2, OTOS, NOG, MCOLN3, ARSA, ATOH1, CLDN11, IDUA, FBXO11, BDNF, SIX1, LHFPL5, KCNQ4, ATP6V0A4, POU3F4, CSF1R, ALMS1, CLEC16A, MYH9,
CEACAM16, MPV17, SALL4, MARVELD2, FGFR3, OTOA, ELMOD1, GATA3, PCDH15, SALL1, MECOM, SLC4A2, WHRN, TFAP2A, TGIF1, COL2A1, PMP22, PHEX, RPL38, COL11A2, KCNMA1, UBE3B, SNAP25, KCNQ1, ATF2,
PSAP, COL1A1, CLDN9, SLC26A4, FOXI1, LARGE1, EYA1, GUSB, FAM20C, CDKN2D, SLC12A6, SOX2, SYNJ2, FOS, GJB6, POU4F3, CASP3, BMP4, MSRB3, SOD1, ENPP1, EDNRB, BSN, SLC17A5, APOE,
IGF1, CS, SPTBN4, LOC102723475, NGFR, MYO3A, FBXO2, EPS8L2, GABRB2, FZD4, TMC1, PTPRQ, KIT, COL9A1, TMIE, FGF20, AXIN1, TNFRSF11B, ACAN, GABRB3, HPN, SLC12A2, PAX8, CLRN1, LRP2,
ACTG1, SCN8A, TMPRSS3, TUB, TECTB, CACNA1D, TECTA, MIR96, CDH23, RDX, CLDN14, GRXCR1, NAGLU, NDP, LRTOMT, DLX1, SLC26A5, RERE, MYO15A, KCNJ10, COL4A4, USH1C, LMX1A, GABRA5, AQP4,
CLIC5, SLC17A8, STRC, TRPV4, OTOF, ALG10

Link: http://www.informatics.jax.org/searches/Phat.cgi?id=MP:0006325
